Organism: Homo sapiens
Source: Enrichr library Rare Diseases AutoRIF ARCHS4 Predictions
Set type: genes associated with a disease
Resource: https://amp.pharm.mssm.edu/geneshot/

Genes (200):
PPP6R2, IL13RA1, MST1P2, RASSF4, C3, CD68, SERPINA7, ASGR1, C4A, HAO2, OTC, CYP2C9, SAA4, SLC39A14, PLG, TOM1, UGT1A4, GCKR, GYS2, SERPINA4, CPB2, SLC2A2, VTN, SERPINA3, SERPINA5,
C9, AKR1C4, ADH4, AHSG, FGB, ABCB11, KCNQ1, HGD, CFB, ASGR2, FGG, ORM1, ADH1A, AFM, HGFAC, C1RL, ITIH4, ARHGEF11, TMT1A, ITIH2, TDO2, SERPING1, RP4-608O15.3, AMBP, RP11-903H12.5,
LAMP1, XXBAC-BPG116M5.17, SLCO1B1, ADH1C, F2, SERPINA11, MAT1A, APOC4-APOC2, CTSH, MAN2B1, C4BPA, KNG1, A2M, ACSM5, FMO5, ADH6, PROC, APOA5, ANGPTL3, HNF4A, SLC38A3, SLC22A7, GAA, SIGLEC1, H6PD,
SLC25A47, PSAP, STAB1, CFH, MGAT1, TPCN1, AADAC, SERPIND1, VSIG4, EPHX1, CSF1R, CFHR5, CYP2C8, PON1, HNMT, ABCB4, ARHGEF10L, ATRN, F5, HAO1, SERPINC1, ALB, ABCG8, FTCD, HPN,
UGT2B4, CTSB, FCGRT, F9, CFHR2, SQOR, F11, C1R, AGXT, ANPEP, UROC1, SELENOP, C1QB, ORM2, SERPINF2, F13B, CYP2E1, F7, FGL1, CFHR3, ITIH1, TGOLN2, CYP4F12, C8B, CD14,
CP, SERPINA1, TNS3, APOC1, PCK2, PRODH2, NUCB1, AGT, MST1, PCK1, HPD, TF, POR, C2, SLC22A1, CYP2D6, C3P1, MINK1, APCS, FABP1, GRN, TMBIM1, CFHR4, SDS, GJB1,
UGT2B7, INHBC, DPYS, CYP4F2, FMO3, NR1H4, CD163, C1QA, CFI, GLUD1, CYP4A11, C2orf72, SIRPA, SLCO2B1, C4B, ANG, C8A, SRC, HSD17B6, A1CF, ALDH4A1, CCL15-CCL14, TMEM176A, C1orf115, HPX,
GLYCTK, SEMA4G, MTND4P20, CYP27A1, ALDH2, C1S, C1QC, ARG1, APOH, CTSZ, UGT2B10, NR1I2, MAOB, ITIH3, AOX1, HPR, APOC2, SEC16B, FGA, G6PC1, MBL2, HP, RP5-966M1.6, LPA, PAH

Gene set: Monomelic amyotrophy
